inositol monophosphate 4-phosphatase activity
Sus scrofa, Gene Ontology annotations

Catalysis of the reaction:1D-myo-inositol 4-phosphate + H2O = myo-inositol + phosphate.

Identifier: GO:0052833
Parent terms: is a inositol monophosphate phosphatase activity
Aspect: molecular function
Evidence codes: IEA electronic annotation; ISS sequence or structural similarity

Genes annotated directly (2):
- IMPA1 (inositol monophosphatase 1): enables, IEA; ISS
- INPP5F (inositol polyphosphate-5-phosphatase F): enables, IEA
